# ZNF605 (zinc finger protein 605)

Organism: Homo sapiens
Source: ChEA3 tissue library, skin
Content: genes co-expressed with the factor in samples of this tissue

Co-expressed genes (300):
ZNF713, ZNF793, CA5A, F2RL3, ZBTB8B, ZNF556, IYD, RP11-307A17.2, TCF23, NPFFR1, HCAR1, RP5-1000K24.2, FRRS1L, SAG, TMEM213, PTCHD1, C5AR2, MORN3, PDE4C, ACBD7, ZNF554, TRIM73, FAM227A, ATP1A4, CTD-2521M24.4,
ZNF383, ZNF785, RP11-169L17.3, SLC26A8, RP11-15G8.1, SCIMP, RP11-583F2.1, ZNF774, DACT3, PDZD7, SPIRE2, NIBAN3, SVOP, ZNF844, ZNF674, NCMAP, ZNF382, NLRP12, SSTR2, RP11-586D19.1, SPIB, ZNF169, C2orf81, KIR3DX1, PTGES3L,
LPO, WDR31, AP006285.1, AP006285.2, USHBP1, MEFV, CATSPERB, RP11-44F14.1, CTRC, ASB18, TSLIG3C, HAMP, ZNF891, MRPS17P1, CLNK, PDCD6IPP2, PKD1L2, SCAI, RP11-111M22.2, FCAR, AGXT, GALR1, RP11-286N22.8, CHRNA7, SLC28A2,
KIF6, CTCFL, CYP1A2, AP4S1, FFAR4, CRX, MOBP, IZUMO1, SLC19A3, AC110926.4, SCN3B, TPTE2P2, OLA1P3, CDC20B, TMEM169, CDH7, CEACAM22P, ZNF665, LRRC74B, EYS, PLEKHD1, ADGRD2, TMEM266, SPACA6, CATSPERG,
CFAP92, PPP5D1P, RP11-77H9.1, BCL2L15, IZUMO2, LINC03042, MCF2L2, LILRA6, SLC35E3, A1BG, KLB, SLC25A16, FAM221A, CYP3A43, CTC-281F24.3, MYT1L, YWHAQP5, DAND5, CHST6, TLCD2, CTB-134H23.3, TMEM78, WDR97, CFAP74, RASGRP3,
LINC02210, PRR27, ST18, KLHL35, PSPN, GEMIN6, SLC60A2, ZIM3, TLCD3B, MTCO1P25, WNT9B, ZNF154, SLC11A1, SLC13A5, CACNG8, C2orf92, SPMIP5, AC156455.2, ABHD1, RHBG, GTF2IRD2, AC073065.3, CCDC198, RP11-58E21.1, AKR7L,
TMEM130, RP11-153I24.5, IL12RB1, DRAXIN, ZNF766, OR51E2, KCNK3, CABP4, MSANTD1, SLC36A2, FBXO24, TMC2, EXD1, RP11-124D2.7, TERB1, C8orf34, RP11-153M7.3, AL354828.1, AC016712.1, CDKL5, RP11-270M14.1, TOGARAM2, ACTG1P9, WDR17, MAPT,
POLN, RP11-809N15.3, CFAP97D1, IAPP, PRAM1, SV2C, NMNAT1, SLC52A1, ZBTB25, RP11-339B9.1, SPATA6L, COL28A1, TMEM116, ACSM2B, HDIP1, GLIPR1L2, KCNA7, ART4, ZBTB8A, DNAJC5B, HMGB1P39, MPLKIP, PDE6A, ABCC6, ZNF396,
PRND, ZNF599, KCNG4, ZNF347, SULT2A1, ZNF583, UNC13C, RPS20P22, BEND2, AARD, ZNF726, EFCAB3, DDX50P1, RIMS2, NUGGC, TMEM105, AK9, AGBL4, CIBAR1P2, CHST12, SYT5, CD300LG, NIM1K, ZNF506, GRM6,
FAM153CP, BCL2L14, SRARP, CAPS, C1orf167, PRR19, LINC02898, SIGLEC10, ATP6AP1L, ZNF620, RP11-551L14.4, ZNF660, USP8, ZNF829, VENTXP4, KLHL33, RP11-483G21.3, ZNF843, RPS6P20, ZNF8, RPLP0P2, NKAP, KCTD19, STRC, ADH4,
DGKB, SLAMF6, RP11-566K19.12, AC093642.5, DHODH, TMEM236, SMIM31, KBTBD12, RP11-402K9.1, VENTX, TAS2R4, CASP16P, HYPK, DLEU1, PBOV1, ARL11, OPRD1, GP2, RP11-347C12.3, DIRAS2, ZFP14, TMEM192, SLC19A4P, RP11-624J6.2, UGT2B15,
ZNF765, LILRA2, RP1L1, ZNF19, LILRB1, WHAMMP2, XKR9, LGSN, RHEX, SLC47A1, TTC16, CMB9-22P13.1, COX18, NWD1, CPAMD8, AGMAT, MTFMT, NPAP1, FAM186A, RP11-266I3.1, OPRM1, LHFPL5, ANKLE1, EFCAB12, ELOCP33
